Organism: Homo sapiens
Source: Harmonizome dataset PFOCR Pathway Figure Associations 2024
Set type: pathway
Association: protein-pathway associations extracted from figures in published literature
Measurement: association by literature curation

Genes (7):
BOC EGF FN1 GAS1 GPI HHIP SMO

Gene list: PMC2939362__F1
Domain organization of proteins in the Hh signaling pathway (Pathway Figure Optical Character Recognition, )
Study: PMC2939362
Link: https://pfocr.wikipathways.org/figures/PMC2939362__F1.html
